Organism: Sus scrofa
Source: Gene Ontology annotations
Aspect: biological process
Evidence codes: IEA electronic annotation

Genes annotated directly (1):
- GDF1 (growth differentiation factor 1): involved in, IEA

GO term: cellular response to dithiothreitol
Any process that results in a change in state or activity of a cell (in terms of movement, secretion, enzyme production, gene expression, etc.) as a result of a dithiothreitol stimulus.
Identifier: GO:0072721
Synonyms: cellular response to 1,4-dithiothreitol; cellular response to DTT
Parent terms: is a response to dithiothreitol; is a cellular response to oxygen-containing compound
